microRNA set: double-stranded RNA binding
Species: Homo sapiens
Database: miEAA, miRPathDB GO Molecular function mature

microRNAs (30):
hsa-miR-148a-3p, hsa-miR-26a-5p, hsa-miR-152-3p, hsa-miR-21-5p, hsa-miR-186-5p, hsa-miR-652-3p, hsa-miR-548at-5p, hsa-miR-497-5p, hsa-miR-149-5p, hsa-miR-103a-3p, hsa-miR-16-5p, hsa-miR-19a-3p, hsa-miR-107, hsa-miR-15b-5p, hsa-miR-484, hsa-miR-615-3p, hsa-miR-30a-5p, hsa-miR-5689, hsa-miR-590-5p, hsa-miR-3144-5p, hsa-miR-628-3p, hsa-miR-144-3p, hsa-miR-93-3p, hsa-miR-195-5p, hsa-miR-218-5p,
hsa-miR-877-5p, hsa-miR-17-3p, hsa-miR-1263, hsa-miR-92a-3p, hsa-miR-424-5p
